Organism: Canis lupus familiaris
Source: Gene Ontology annotations
Aspect: biological process
Evidence codes: IEA electronic annotation

Genes annotated directly (1):
- CLOCK (clock circadian regulator): involved in, IEA

GO term: regulation of type B pancreatic cell development
Any process that modulates the frequency, rate or extent of pancreatic B cell development.
Identifier: GO:2000074
Synonyms: regulation of pancreatic B cell development; regulation of pancreatic beta cell development
Parent terms: is a regulation of cell development
Regulates: regulates type B pancreatic cell development
